Organism: Homo sapiens
Source: TransmiR v3, ChIP-seq

Level 1: binding at a predicted promoter (17):
- hsa-mir-12136
- hsa-mir-1227
- hsa-mir-1302-3
- hsa-mir-2467
- hsa-mir-26a-1
- hsa-mir-340
- hsa-mir-4440
- hsa-mir-4441
- hsa-mir-4477a
- hsa-mir-4485
- hsa-mir-4503
- hsa-mir-4793
- hsa-mir-626
- hsa-mir-6752
- hsa-mir-6789
- hsa-mir-7-3
- hsa-mir-8089

Level 2: binding at a promoter supported by high-throughput data (7):
hsa-mir-2909, hsa-mir-3680-1, hsa-mir-4774, hsa-mir-5000, hsa-mir-5001, hsa-mir-6512, hsa-mir-762

Transcription factor: ZFP41 (ZFP41 zinc finger protein)
